Prostatitis
Homo sapiens, Harmonizome dataset DisGeNET Gene-Disease Associations

Infiltration of inflammatory cells into the parenchyma of PROSTATE. The subtypes are classified by their varied laboratory analysis, clinical presentation and response to treatment. (Experimental Factor Ontology, EFO_0003830)

Link: https://www.disgenet.org/browser/0/1/0/C0033581
Set type: disease
Association: gene-disease associations curated from genetic association studies
Measurement: genetic association by data aggregation from genome-wide association and other genetic association studies

Genes (83):
- BTK (Bruton tyrosine kinase)
- HADHA (hydroxyacyl-CoA dehydrogenase trifunctional multienzyme complex subunit alpha)
- PSAT1 (phosphoserine aminotransferase 1)
- HIF1A (hypoxia inducible factor 1 subunit alpha)
- CCL2 (C-C motif chemokine ligand 2)
- CLU (clusterin)
- MS4A1 (membrane spanning 4-domains A1)
- GHRH (growth hormone releasing hormone)
- PTPN6 (protein tyrosine phosphatase non-receptor type 6)
- NPR1 (natriuretic peptide receptor 1)
- TLR2 (toll like receptor 2)
- CXCL8 (C-X-C motif chemokine ligand 8)
- TLR10 (toll like receptor 10)
- ARIH1 (ariadne RBR E3 ubiquitin protein ligase 1)
- CTLA4 (cytotoxic T-lymphocyte associated protein 4)
- IL15 (interleukin 15)
- BGLAP (bone gamma-carboxyglutamate protein)
- TRAF2 (TNF receptor associated factor 2)
- ESR1 (estrogen receptor 1)
- TRPV1 (transient receptor potential cation channel subfamily V member 1)
- KLK3 (kallikrein related peptidase 3)
- CXCL6 (C-X-C motif chemokine ligand 6)
- HADHB (hydroxyacyl-CoA dehydrogenase trifunctional multienzyme complex subunit beta)
- NPEPPS (aminopeptidase puromycin sensitive)
- HGD (homogentisate 1,2-dioxygenase)
- ACP3 (acid phosphatase 3)
- IL6 (interleukin 6)
- GPER1 (G protein-coupled estrogen receptor 1)
- IL1B (interleukin 1 beta)
- HLA-DPB1 (major histocompatibility complex, class II, DP beta 1)
- PLAG1 (PLAG1 zinc finger)
- ESR2 (estrogen receptor 2)
- GABPA (GA binding protein transcription factor subunit alpha)
- RUNX2 (RUNX family transcription factor 2)
- CPOX (coproporphyrinogen oxidase)
- SOCS3 (suppressor of cytokine signaling 3)
- NQO1 (NAD(P)H quinone dehydrogenase 1)
- FOXP1 (forkhead box P1)
- KRT20 (keratin 20)
- DNMT3A (DNA methyltransferase 3 alpha)
- MMP26 (matrix metallopeptidase 26)
- HTRA2 (HtrA serine peptidase 2)
- NOS2 (nitric oxide synthase 2)
- HLA-DPA1 (major histocompatibility complex, class II, DP alpha 1)
- RICTOR (RPTOR independent companion of MTOR complex 2)
- PTGS2 (prostaglandin-endoperoxide synthase 2)
- TGFB1 (transforming growth factor beta 1)
- MT-CO2 (mitochondrially encoded cytochrome c oxidase II)
- NGF (nerve growth factor)
- DYNLL1 (dynein light chain LC8-type 1)
- NFE2L2 (NFE2 like bZIP transcription factor 2)
- HLA-DRB1 (major histocompatibility complex, class II, DR beta 1)
- NPHS1 (NPHS1 adhesion molecule, nephrin)
- VEGFA (vascular endothelial growth factor A)
- CXCL1 (C-X-C motif chemokine ligand 1)
- CCL11 (C-C motif chemokine ligand 11)
- PTPN22 (protein tyrosine phosphatase non-receptor type 22)
- NANOS2 (nanos C2HC-type zinc finger 2)
- HRC (histidine rich calcium binding protein)
- AMBP (alpha-1-microglobulin/bikunin precursor)
- SULT2A1 (sulfotransferase family 2A member 1)
- MAPK3 (mitogen-activated protein kinase 3)
- AR (androgen receptor)
- AIRE (autoimmune regulator)
- IL17A (interleukin 17A)
- SERPINF1 (serpin family F member 1)
- CTNNB1 (catenin beta 1)
- PROS1 (protein S)
- ZAP70 (zeta chain of T cell receptor associated protein kinase 70)
- TLR4 (toll like receptor 4)
- HP (haptoglobin)
- ADAMTS2 (ADAM metallopeptidase with thrombospondin type 1 motif 2)
- CYP19A1 (cytochrome P450 family 19 subfamily A member 1)
- DNMT3B (DNA methyltransferase 3 beta)
- TBCA (tubulin folding cofactor A)
- PRTN3 (proteinase 3)
- IL21R (interleukin 21 receptor)
- TMPO (thymopoietin)
- SMUG1 (single-strand-selective monofunctional uracil-DNA glycosylase 1)
- CYSLTR1 (cysteinyl leukotriene receptor 1)
- SMAD4 (SMAD family member 4)
- IL10 (interleukin 10)
- PAEP (progestagen associated endometrial protein)
